microRNA set: GO0045453 bone resorption
Species: Mus musculus
Database: miEAA, miRWalk GO mature

microRNAs (9):
mmu-miR-324-3p, mmu-miR-146a-5p, mmu-miR-7b-5p, mmu-miR-149-5p, mmu-miR-9-5p, mmu-miR-124-3p, mmu-miR-29c-3p, mmu-miR-758-3p, mmu-miR-200a-3p
